Organism: Rattus norvegicus
Source: miEAA, miRWalk GO mature

microRNAs (37):
- rno-let-7e
- rno-let-7e-5p
- rno-let-7f-5p
- rno-miR-1-3p
- rno-miR-122-5p
- rno-miR-125a-3p
- rno-miR-125a-5p
- rno-miR-133a-3p
- rno-miR-133b-3p
- rno-miR-150-5p
- rno-miR-21-5p
- rno-miR-214-3p
- rno-miR-218a-5p
- rno-miR-24-3p
- rno-miR-25-3p
- rno-miR-290
- rno-miR-292-5p
- rno-miR-298-5p
- rno-miR-29a-3p
- rno-miR-29b-3p
- rno-miR-29c-3p
- rno-miR-30a-5p
- rno-miR-30e-5p
- rno-miR-320-3p
- rno-miR-327
- rno-miR-328a-3p
- rno-miR-342-3p
- rno-miR-342-5p
- rno-miR-34a-5p
- rno-miR-378a-3p
- rno-miR-455-5p
- rno-miR-485-5p
- rno-miR-497-5p
- rno-miR-7a-5p
- rno-miR-92a-3p
- rno-miR-92b-3p
- rno-miR-9a-5p

microRNA set: GO0016021 integral to membrane
